Exhausted CD4+ T cell, Blood, Leukemia
Homo sapiens, CellMarker 2.0

Cell Ontology: CL:0000624
Papers: Single-Cell Transcriptomic Analysis Reveals BCMA CAR-T Cell Dynamics in a Patient with Refractory Primary Plasma Cell Leukemia. Molecular therapy : the journal of the American Society of Gene Therapy 2020 (PMID 33278564)
Tissue: Blood
Condition: Leukemia

Marker genes (4):
- HAVCR2 (hepatitis A virus cellular receptor 2): reported as TIM3; experiment (PMID 33278564)
- LAG3 (lymphocyte activating 3): experiment (PMID 33278564)
- PDCD1 (programmed cell death 1): reported as PD1; experiment (PMID 33278564)
- TIGIT (T cell immunoreceptor with Ig and ITIM domains): experiment (PMID 33278564)
